Organism: Homo sapiens
Source: TISSUES (Jensen lab), knowledge channel; confidence from 1 to 5 (part 2 of 2)
Aspect: BrendaTissueOBO

Genes annotated directly: confidence 4, UniProtKB-RC, continued:
MT-ATP6 MT-ATP8 MT-CO1 MT-CO2 MT-CYB MT-ND1 MT-ND2 MT-ND4L MT-ND5 MT-ND6 MT1X MTA1 MTA2 MTA3 MTAP MTARC2 MTCH1 MTCH2 MTCL1 MTDH MTERF1 MTERF4 MTFMT MTFP1 MTFR1
MTFR1L MTFR2 MTG1 MTG2 MTHFD1L MTHFD2 MTHFD2L MTIF3 MTM1 MTMR2 MTMR6 MTMR8 MTMR9 MTNAP1 MTO1 MTPAP MTR MTREX MTRFR MTSS1 MTUS1 MTX1 MTX2 MUC15 MUC16
MUC19 MUC20 MUC4 MUC5AC MUC5B MUCL1 MUM1 MVB12A MVD MX1 MXD1 MXD3 MXRA5 MYADM MYADML2 MYB MYBBP1A MYBPH MYC MYCBP MYCL MYEF2 MYH14 MYH9 MYL12A
MYL12B MYL5 MYL6 MYL6B MYL9 MYLIP MYLK MYNN MYO18A MYO18B MYO19 MYO1A MYO1D MYO7A MYO7B MYO9A MYO9B MYOCD MYOF MYOM3 MYORG MYOZ3 MYRIP MYT1L MZF1
MZT2A N4BP1 N4BP3 NAA15 NAA25 NAA38 NAA40 NAA60 NAAA NAB1 NAB2 NABP1 NACA NACA2 NADSYN1 NAE1 NAF1 NAGA NAGK NAGLU NAGPA NAIF1 NAIP NANOGNB NANOGP1
NANOS1 NANOS2 NANS NAPA NAPB NAPRT NARF NASP NAT10 NAV2 NAXD NBAS NBEA NBEAL2 NBN NBPF10 NBPF11 NBPF12 NBPF15 NBPF20 NBPF3 NBPF4 NBPF9 NBR1 NCAM1
NCAM2 NCAPD2 NCAPD3 NCAPG NCAPG2 NCAPH NCAPH2 NCBP1 NCBP2 NCCRP1 NCDN NCEH1 NCK1 NCK2 NCKAP1 NCKIPSD NCLN NCOA1 NCOA2 NCOA6 NCOA7 NCR3LG1 NCS1 NCSTN NDE1
NDN NDNF NDOR1 NDP NDRG1 NDRG3 NDST1 NDST2 NDUFA10 NDUFA11 NDUFA13 NDUFA5 NDUFAF1 NDUFAF3 NDUFAF7 NDUFB10 NDUFB4 NDUFB7 NDUFC2 NDUFS2 NDUFS8 NDUFV3 NEBL NECAB3 NECAP2
NECTIN3 NECTIN4 NEDD1 NEDD4 NEDD4L NEDD9 NEFH NEGR1 NEIL1 NEIL2 NEK1 NEK10 NEK11 NEK2 NEK3 NEK4 NEK5 NEK6 NEK8 NELFA NELFB NELFE NEMF NEMP1 NEMP2
NENF NES NET1 NETO2 NEU3 NEU4 NEURL4 NF1 NFASC NFATC2IP NFATC4 NFE2L2 NFE2L3 NFIB NFIC NFIL3 NFKB1 NFKBIB NFKBID NFKBIZ NFRKB NFS1 NFX1 NFXL1 NFYA
NGDN NGLY1 NGRN NHERF1 NHERF2 NHLRC3 NHP2 NHS NIBAN2 NICN1 NID1 NID2 NIFK NINL NIPA2 NIPAL1 NIPAL3 NIPBL NISCH NIT2 NKAP NKD1 NKD2 NKIRAS1 NKIRAS2
NLE1 NLK NLRC4 NLRC5 NLRP1 NLRP4 NLRP5 NLRX1 NMB NME4 NME5 NME9 NMI NMNAT1 NMRAL1 NMRK1 NMU NMUR1 NMUR2 NNAT NOA1 NOB1 NOC2L NOC3L NOC4L
NOD1 NOD2 NOG NOL10 NOL11 NOL9 NOMO2 NONO NOP14 NOP16 NOP2 NOP53 NOP58 NOP9 NOS1 NOS3 NOSIP NOSTRIN NOTCH2NLA NOTCH4 NOTO NOTUM NOX4 NOX5 NOXO1
NOXRED1 NPAS4 NPAT NPC1 NPC2 NPDC1 NPEPL1 NPFF NPHP3 NPHP4 NPL NPM1 NPNT NPR1 NPS NPY1R NPY4R NR1D1 NR1H2 NR1H3 NR2C1 NR2C2 NR2C2AP NR2F1 NR2F2
NR2F6 NR3C1 NR4A2 NR6A1 NRBP2 NRDC NRF1 NRGN NRIP1 NRIP3 NRK NRN1 NRP1 NRP2 NRROS NRSN2 NRXN3 NSD2 NSD3 NSFL1C NSMAF NSMCE2 NSMCE3 NSRP1 NSUN2
NSUN4 NSUN6 NSUN7 NT5C1B NT5C2 NT5C3A NT5C3B NT5DC1 NT5DC3 NT5E NTAQ1 NTF4 NTHL1 NTMT1 NTRK1 NUB1 NUBP2 NUBPL NUCB1 NUCKS1 NUDCD2 NUDT1 NUDT10 NUDT11 NUDT12
NUDT13 NUDT14 NUDT15 NUDT16 NUDT18 NUDT21 NUDT22 NUDT3 NUDT4 NUDT5 NUDT8 NUF2 NUFIP2 NUMB NUP107 NUP133 NUP153 NUP155 NUP160 NUP188 NUP210 NUP210L NUP214 NUP35 NUP37
NUP42 NUP43 NUP58 NUP62 NUP85 NUP88 NUP98 NUS1 NUSAP1 NUTF2 NUTM1 NXF1 NXF2 NXF2B NXF3 NXN NXT1 NXT2 NYNRIN OAS1 OAS2 OASL OAT OAZ3 OBI1
OCIAD2 OCM OCM2 OCRL ODAD1 ODAD2 ODAD3 ODAPH ODC1 ODF2 ODF2L ODR4 OGA OGFOD1 OGFOD2 OGFOD3 OGFR OGFRL1 OGN OGT OIP5 OLA1 OLAH OLFML1 OLFML2B
OLIG3 OLR1 OOSP2 OPA3 OPALIN OPHN1 OPN3 OPRK1 OPTN OR10A3 OR10A4 OR10AD1 OR10C1 OR10J1 OR10J5 OR10S1 OR13A1 OR13C5 OR1C1 OR1E1 OR1J2 OR1J4 OR1K1 OR1Q1 OR2A5
OR2AG1 OR2AT4 OR2L2 OR2L3 OR2M3 OR2M4 OR2T2 OR2Z1 OR4C13 OR4D1 OR4D5 OR4F6 OR4K1 OR4M1 OR4M2 OR51E1 OR51G1 OR51S1 OR52D1 OR52E8 OR52H1 OR52I2 OR52K1 OR52N5 OR56A4
OR5A1 OR5A2 OR5B2 OR5C1 OR5H1 OR5H14 OR5K1 OR5L2 OR6B1 OR6F1 OR6K2 OR6Q1 OR6V1 OR6X1 OR7A17 OR7A5 OR7C1 OR7D4 OR8B8 OR8D2 OR9A2 OR9A4 OR9K2 ORAI1 ORAI3
ORC2 ORC3 ORC4 ORC5 ORC6 ORMDL1 ORMDL3 OSBP OSBP2 OSBPL3 OSBPL5 OSBPL6 OSBPL8 OSCP1 OSER1 OSGEP OSGEPL1 OSGIN1 OSGIN2 OSMR OSR2 OSTM1 OTOA OTOG OTOGL
OTUD4 OTUD6A OTUD6B OTUD7B OTULIN OVCA2 OVGP1 OVOL1 OVOL2 OXCT2 OXGR1 OXLD1 OXSM OXTR P14 P2RX1 P2RX2 P2RY1 P2RY11 P2RY13 P2RY14 P2RY2 P2RY6 P3H1 P3H3
P4HA3 P4HTM PAAF1 PABPC3 PABPC4 PABPC5 PABPN1L PACRG PACS1 PACSIN2 PACSIN3 PAEP PAF1 PAFAH1B1 PAFAH1B2 PAFAH1B3 PAICS PAIP1 PAIP2 PAK1 PAK2 PAK4 PALB2 PALD1 PALLD
PALS2 PAMR1 PAN2 PAN3 PANK2 PAOX PAPLN PAPOLA PAPOLB PAPOLG PAPPA PAPPA-AS1 PAPPA2 PAPSS1 PAQR3 PAQR7 PAQR8 PARD3 PARD6B PARD6G PARG PARK7 PARM1 PARN PARP10
PARP11 PARP12 PARP14 PARP2 PARP9 PARPBP PARS2 PARVA PARVG PASD1 PASK PATL1 PAX4 PAX8 PAXBP1 PAXIP1 PBK PBLD PBX4 PCBP2 PCCA PCCB PCDH12 PCDH20 PCDHA8
PCDHB11 PCDHB5 PCDHB7 PCDHB8 PCDHGA11 PCF11 PCGF1 PCGF2 PCGF5 PCGF6 PCID2 PCIF1 PCK2 PCLO PCM1 PCMTD1 PCMTD2 PCNA PCNP PCNX4 PCOLCE PCP2 PCSK1N PCSK2 PCSK4
PCSK6 PCTP PCYOX1 PCYT2 PDAP1 PDCD11 PDCD6 PDCD6IP PDCL PDE12 PDE1A PDE1B PDE4D PDE4DIP PDE5A PDE6D PDE8A PDE8B PDE9A PDF PDGFB PDGFC PDGFD PDGFRA PDHA2
PDIA3 PDIA6 PDIK1L PDILT PDK3 PDK4 PDLIM1 PDLIM2 PDLIM5 PDLIM7 PDP1 PDP2 PDPK1 PDPR PDSS2 PDXDC1 PDXK PDXP PDZD8 PDZRN3 PDZRN4 PEBP1 PECR PEG10 PELI1
PELI2 PELI3 PELO PELP1 PEMT PEPD PERM1 PERP PES1 PEX11G PEX12 PEX14 PEX19 PEX26 PEX3 PEX5 PEX7 PFDN5 PFKFB3 PFKFB4 PFKP PFN1 PFN4 PGA3 PGA4
PGA5 PGAM1 PGAM5 PGAP1 PGAP2 PGAP3 PGAP4 PGC PGF PGGT1B PGK1 PGK2 PGLS PGLYRP2 PGM1 PGM2L1 PGM3 PGR PGRMC1 PGRMC2 PGS1 PHACTR2 PHACTR4 PHB1 PHC2
PHC3 PHF1 PHF10 PHF13 PHF20L1 PHF21A PHF7 PHF8 PHKB PHKG2 PHLDA1 PHLDA2 PHLDA3 PHLDB1 PHLDB2 PHLDB3 PHLPP1 PHLPP2 PHRF1 PHTF2 PHYKPL PI3 PI4K2B PI4KA PIAS2
PIBF1 PICALM PID1 PIDD1 PIF1 PIGB PIGF PIGG PIGH PIGL PIGM PIGN PIGO PIGP PIGT PIGY PIH1D1 PIH1D2 PIK3C2B PIK3C2G PIK3C3 PIK3IP1 PIK3R1 PIK3R2 PILRB
PIM2 PINX1 PIP4K2A PIP4K2C PIP4P1 PIP5K1B PIR PITPNA PITPNB PITRM1 PITX1 PITX2 PIWIL1 PIWIL2 PIWIL4 PJA1 PJA2 PKD1L1 PKD1L2 PKD2 PKD2L1 PKD2L2 PKDREJ PKHD1L1 PKIB
PKM PKMYT1 PKN1 PKN2 PKN3 PKP2 PKP3 PLA1A PLA2G12A PLA2G4C PLA2G6 PLA2R1 PLAA PLAAT2 PLAAT3 PLAAT4 PLAAT5 PLAC8 PLAC9 PLAGL1 PLAGL2 PLAT PLAUR PLBD1 PLBD2
PLCB1 PLCB2 PLCB3 PLCG1 PLCH1 PLCL2 PLCXD1 PLCXD3 PLD1 PLD2 PLD3 PLEC PLEK2 PLEKHA1 PLEKHA4 PLEKHA5 PLEKHA7 PLEKHA8 PLEKHB2 PLEKHF1 PLEKHG4 PLEKHH1 PLEKHH2 PLEKHH3 PLEKHM1
PLEKHM2 PLEKHN1 PLGRKT PLIN2 PLIN3 PLK1 PLK3 PLK4 PLLP PLOD1 PLOD2 PLP1 PLPBP PLPP2 PLPP3 PLPP5 PLPP6 PLPP7 PLRG1 PLS1 PLS3 PLSCR1 PLSCR2 PLSCR3 PLSCR4
PLTP PLXDC1 PLXDC2 PLXNA2 PLXNA4 PLXNB2 PLXND1 PM20D2 PMAIP1 PMEL PMFBP1 PMM2 PMP2 PMPCA PMVK PNCK PNISR PNKP PNLDC1 PNMA1 PNMA2 PNMA3 PNMT PNN PNO1
PNP PNPLA4 PNPLA6 PNPLA8 PNPT1 PNRC2 POC1A POC1B POC5 PODN PODNL1 POF1B POFUT2 POFUT3 POFUT4 POGK POGLUT1 POGLUT3 POGZ POLA2 POLB POLD3 POLDIP3 POLG POLG2
POLI POLK POLL POLM POLR1A POLR1B POLR1D POLR1E POLR1G POLR2A POLR2F POLR2H POLR2I POLR2J2 POLR2J3 POLR2K POLR2M POLR3A POLR3B POLR3K POM121 POM121C POMGNT1 POMGNT2 POMP
POMT1 POMT2 PON2 POP5 POP7 POPDC1 POT1 POU1F1 POU2F3 POU4F1 POU4F2 POU5F2 PP2D1 PPA1 PPA2 PPAN PPARD PPARG PPCS PPDPF PPEF1 PPFIBP2 PPHLN1 PPIC PPID
PPIF PPIH PPIL3 PPIL6 PPIP5K1 PPIP5K2 PPM1A PPM1E PPM1F PPM1G PPM1J PPM1K PPM1N PPOX PPP1CA PPP1CB PPP1CC PPP1R12A PPP1R12C PPP1R13L PPP1R14C PPP1R16A PPP1R2 PPP1R21 PPP1R35
PPP1R36 PPP1R42 PPP1R7 PPP2CA PPP2R1A PPP2R1B PPP2R2C PPP2R2D PPP2R3B PPP2R3C PPP2R5A PPP2R5C PPP2R5E PPP3CB PPP3CC PPP3R1 PPP3R2 PPP4C PPP4R1 PPP4R2 PPP4R3A PPP4R3B PPP4R4 PPP5C PPP6R1
PPP6R2 PPP6R3 PPRC1 PPT1 PRAME PRDM10 PRDM14 PRDM16 PRDM4 PRDM9 PRDX6 PREB PRELID1 PRELID3B PREPL PREX2 PRG2 PRICKLE2 PRIMPOL PRKAA1 PRKACA PRKACB PRKACG PRKAG1 PRKAG2
PRKAR1A PRKAR1B PRKAR2A PRKAR2B PRKCH PRKCI PRKCZ PRKD1 PRKD2 PRKD3 PRKDC PRKG1 PRKN PRKRA PRKRIP1 PRL PRLR PRM1 PRM2 PRMT1 PRMT2IP PRMT5 PRMT6 PRMT7 PRMT9
PRND PRNP PRNT PROCA1 PROK1 PROK2 PROKR1 PROKR2 PRORP PROS1 PROX2 PRPF18 PRPF19 PRPF38A PRPF38B PRPF39 PRPF4 PRPF40A PRPF40B PRPF6 PRPF8 PRPH PRPS1L1 PRPS2 PRPSAP2
PRR11 PRR13 PRR16 PRR5 PRR5L PRR7 PRRC1 PRRC2C PRRG1 PRRG4 PRRT2 PRRX2 PRSS12 PRSS23 PRSS36 PRSS37 PRSS38 PRSS50 PRSS54 PRSS57 PRSS58 PRSS8 PRUNE1 PRXL2A PSAPL1
PSAT1 PSD4 PSEN2 PSENEN PSG1 PSG11 PSG2 PSG3 PSG5 PSG6 PSG8 PSG9 PSIP1 PSMA1 PSMA2 PSMA3 PSMA5 PSMA6 PSMA8 PSMB2 PSMB3 PSMB6 PSMB7 PSMC3IP PSMD1
PSMD10 PSMD12 PSMD14 PSMD2 PSMD5 PSMD6 PSMD8 PSME2 PSME3 PSME3IP1 PSME4 PSPC1 PSTPIP2 PTAFR PTBP1 PTBP3 PTCD1 PTCD2 PTCHD1 PTCHD3 PTER PTGDR2 PTGDS PTGER1 PTGER2
PTGER3 PTGES PTGES3 PTGFR PTGIR PTGR1 PTGR3 PTGS2 PTK2 PTK2B PTK7 PTMA PTN PTP4A1 PTP4A2 PTPA PTPDC1 PTPMT1 PTPN1 PTPN11 PTPN12 PTPN2 PTPN23 PTPN3 PTPN6
PTPN9 PTPRB PTPRC PTPRD PTPRE PTPRG PTPRR PTPRU PTRH1 PTRH2 PTTG1 PTTG1IP PUDP PUF60 PUM1 PUM2 PUM3 PUS1 PUS10 PUS3 PUS7L PVR PWWP2B PWWP3B PXDNL
PXN PXT1 PXYLP1 PYCR1 PYCR2 PYGL PYGO2 PYROXD2 PYURF PZP Q02387_HUMAN Q86TU3_HUMAN Q96MC4_HUMAN QARS QKI QPRT QRICH1 QRSL1 QSOX1 QSOX2 QTRT2 R3HCC1L R3HDM1 R3HDM2 RAB10
RAB11FIP1 RAB11FIP3 RAB11FIP4 RAB11FIP5 RAB12 RAB13 RAB14 RAB15 RAB17 RAB18 RAB1A RAB1B RAB21 RAB22A RAB23 RAB24 RAB25 RAB27A RAB28 RAB29 RAB2B RAB30 RAB33B RAB34 RAB35
RAB3D RAB3GAP1 RAB3GAP2 RAB40C RAB4A RAB4B RAB5A RAB5B RAB5C RAB6A RAB7A RABAC1 RABEP1 RABEP2 RABEPK RABGAP1 RABGEF1 RABL2A RABL2B RABL3 RACGAP1 RACK1 RAD1 RAD17 RAD18
RAD21 RAD23A RAD23B RAD50 RAD51 RAD51D RAD52 RAD54B RAD54L RAD54L2 RAD9A RAD9B RADIL RAE1 RAF1 RAG1 RAG2 RAI1 RAI14 RALBP1 RALGAPB RALGDS RALGPS2 RALY RAN
RANBP10 RANBP17 RANBP3 RANBP3L RANBP6 RANBP9 RANGRF RAP1B RAP1GAP2 RAP2B RAP2C RAPGEF1 RAPGEF4 RARB RARG RARS2 RASA1 RASA3 RASD1 RASD2 RASGEF1C RASGRP1 RASGRP3 RASL12 RASSF7
RASSF8 RAVER1 RAVER2 RB1 RB1CC1 RBAK RBBP4 RBBP5 RBBP8 RBBP8NL RBCK1 RBFA RBFOX2 RBL1 RBL2 RBM10 RBM12 RBM14-RBM4 RBM15 RBM17 RBM19 RBM22 RBM23 RBM25 RBM26
RBM27 RBM3 RBM33 RBM34 RBM4 RBM41 RBM46 RBM48 RBM5 RBM7 RBMX RBMXL2 RBMXL3 RBMY1A1 RBMY1D RBMY1F RBMY1J RBPJ RBPMS RBSN RBX1 RC3H1 RC3H2 RCAN1 RCAN3
RCBTB1 RCBTB2 RCC1 RCC1L RCC2 RCE1 RCN1 RCN2 RCOR3 RDH11 RDH5 REC114 RECQL RECQL5 REEP1 REEP3 REEP4 REEP6 REG3G RELL1 RELL2 REM2 REN REP15 REPS1
REST RETREG2 RETSAT REV1 REV3L REXO2 REXO4 RFC1 RFC3 RFC4 RFESD RFFL RFK RFPL4B RFT1 RFWD3 RFX1 RFX2 RFX3 RFX4 RFX5 RFX6 RFX7 RFXAP RGL2
RGL4 RGMA RGMB RGPD1 RGPD2 RGPD5 RGPD6 RGS10 RGS11 RGS19 RGS2 RGS22 RGS3 RGS4 RGS5 RGS7 RGS7BP RGSL1 RHBDD1 RHBDF1 RHBDF2 RHBDL2 RHBG RHCG RHEB
RHEBL1 RHNO1 RHOBTB1 RHOD RHOF RHOT1 RHOT2 RHOXF1 RHOXF2 RHPN2 RIC1 RIC8A RIC8B RIDA RIF1 RIGI RILP RIMKLB RIN2 RINT1 RIOK2 RIPK1 RIPOR1 RIPOR2 RIPPLY3
RITA1 RLBP1 RLIG1 RLIM RMDN2 RMDN3 RMI1 RMI2 RMND1 RMP64 RNASE1 RNASE11 RNASE6 RNASEH1 RNASEH2B RNASEL RND2 RND3 RNF111 RNF113A RNF113B RNF114 RNF115 RNF123 RNF125
RNF126 RNF128 RNF13 RNF133 RNF135 RNF138 RNF144A RNF144B RNF145 RNF146 RNF148 RNF149 RNF168 RNF169 RNF17 RNF170 RNF181 RNF182 RNF185 RNF187 RNF19A RNF20 RNF212 RNF213 RNF214
RNF216 RNF217 RNF223 RNF25 RNF31 RNF32 RNF38 RNF4 RNF40 RNF44 RNF6 RNF7 RNFT1 RNFT2 RNH1 RNLS RNMT RNPC3 RNPEP RO60 ROBO1 ROBO2 ROBO4 ROGDI ROPN1
ROPN1B ROPN1L RORA RP2 RPA1 RPAIN RPAP1 RPE RPGRIP1L RPL10 RPL10A RPL10L RPL12 RPL13A RPL14 RPL15 RPL17 RPL21 RPL22 RPL22L1 RPL23 RPL26 RPL28 RPL29 RPL3
RPL30 RPL32 RPL34 RPL35A RPL36A RPL37 RPL37A RPL39L RPL41 RPL6 RPL7 RPL7A RPL8 RPL9 RPLP0 RPLP1 RPLP2 RPN1 RPN2 RPP14 RPP38 RPRD1A RPRM RPS10 RPS11
RPS12 RPS13 RPS14 RPS15 RPS15A RPS16 RPS17 RPS19 RPS19BP1 RPS2 RPS20 RPS21 RPS23 RPS24 RPS25 RPS26 RPS27 RPS27A RPS28 RPS29 RPS3 RPS3A RPS4X RPS4Y1 RPS5
RPS6 RPS6KA1 RPS6KA3 RPS6KB1 RPS6KC1 RPS6KL1 RPS7 RPS8 RPTOR RPUSD4 RRAD RRAS RRAS2 RRBP1 RRM1 RRM2B RRN3 RRP1 RRP15 RRP1B RRP7A RRS1 RSAD1 RSBN1 RSBN1L
RSL1D1 RSPH1 RSPH6A RSPH9 RSPO1 RSPO2 RSPO3 RTCB RTEL1 RTF1 RTKN2 RTL10 RTN4 RTTN RUFY3 RUNDC3A RUSC1 RUSF1 RUVBL1 RUVBL2 RXFP1 RXFP4 RXRA RXYLT1 RYK
RYR1 RYR2 RYR3 S100A11 S100A16 S100A2 S100A4 S100A6 S100P S100Z S1PR1 S1PR3 S1PR5 SACK1D SACK1H SACM1L SACS SAE1 SAMD1 SAMD4A SAMD4B SAMD9 SAMD9L SAMHD1 SAP130
SAP30BP SAR1B SARAF SARS1 SART1 SART3 SASH1 SASH3 SATL1 SAXO1 SAXO4 SAXO6 SAYSD1 SBF1 SBF2 SBNO1 SBNO2 SBSN SCAF4 SCAF8 SCAMP3 SCAND3 SCAPER SCARA3 SCARB2
SCARF1 SCARF2 SCCPDH SCD SCEL SCFD1 SCFD2 SCIN SCML2 SCML4 SCN1B SCN3A SCNN1A SCNN1B SCNN1D SCNN1G SCO1 SCOC SCPEP1 SCRN2 SCUBE3 SCYL1 SCYL3 SDAD1 SDC1
SDC2 SDC4 SDCBP2 SDCCAG8 SDF2 SDF2L1 SDHA SDHB SDHC SDK2 SDR39U1 SDR42E1 SDR9C7 SDSL SEC13 SEC14L1 SEC16A SEC16B SEC23A SEC23B SEC23IP SEC31A SEC31B SEC61A1 SEC61A2
SEC62 SEC63 SECISBP2 SECISBP2L SEL1L2 SEL1L3 SELE SELENBP1 SELENOW SELPLG SEMA3C SEMA3D SEMA3F SEMA4A SEMA5B SEMA7A SENP1 SENP3 SENP5 SENP6 SENP7 SENP8 SEPHS1 SEPSECS SEPTIN1
SEPTIN10 SEPTIN11 SEPTIN12 SEPTIN14 SEPTIN2 SEPTIN4 SEPTIN6 SEPTIN7 SEPTIN8 SERAC1 SERBP1 SERGEF SERHL2 SERINC1 SERINC2 SERINC3 SERP1 SERPINA1 SERPINA5 SERPINB1 SERPINB13 SERPINB2 SERPINB5 SERPINB6 SERPINB8
SERPINB9 SERPINE1 SERPINE2 SERPING1 SERPINH1 SERTAD1 SERTAD3 SESN1 SESN2 SET SETD2 SETD3 SETD4 SETD9 SETDB1 SETDB2 SETMAR SETX SF3A1 SF3B2 SF3B3 SFI1 SFMBT1 SFN SFRP4
SFSWAP SFTPD SFXN1 SFXN4 SGCB SGCD SGCE SGF29 SGK1 SGK3 SGMS1 SGMS2 SGO1 SGO2 SGPL1 SGPP1 SGSH SGSM2 SGTA SH2D3A SH2D3C SH2D4A SH2D6 SH3BGRL2 SH3BP1
SH3BP2 SH3BP4 SH3BP5 SH3D19 SH3GL1 SH3GLB1 SH3KBP1 SH3RF1 SH3RF2 SH3YL1 SHARPIN SHB SHBG SHC1 SHC4 SHCBP1 SHISA2 SHISA5 SHISAL2A SHKBP1 SHMT1 SHMT2 SHOC2 SHPK SHTN1
SIAE SIAH1 SIDT2 SIGLEC6 SIGLECL1 SIGMAR1 SIK1 SIK3 SIL1 SIMC1 SIN3A SINHCAF SIPA1 SIPA1L2 SIRAL1 SIRAL2 SIRPA SIRPB1 SIRPD SIRPG SIRT1 SIRT2 SIRT3 SIRT4 SIRT5
SIRT7 SIVA1 SKA1 SKA3 SKAP2 SKIC8 SKIL SKP1 SKP2 SLAMF1 SLAMF8 SLBP SLC10A1 SLC10A6 SLC11A2 SLC12A4 SLC12A6 SLC12A7 SLC12A9 SLC13A3 SLC14A2 SLC15A3 SLC16A1 SLC16A10 SLC16A11
SLC16A4 SLC16A5 SLC16A7 SLC16A9 SLC17A5 SLC18A2 SLC19A1 SLC19A2 SLC19A3 SLC1A1 SLC1A4 SLC1A6 SLC20A2 SLC22A11 SLC22A14 SLC22A16 SLC22A23 SLC23A2 SLC24A4 SLC24A5 SLC25A1 SLC25A10 SLC25A11 SLC25A13 SLC25A17
SLC25A2 SLC25A24 SLC25A26 SLC25A3 SLC25A30 SLC25A31 SLC25A32 SLC25A33 SLC25A35 SLC25A36 SLC25A37 SLC25A39 SLC25A4 SLC25A46 SLC25A5 SLC25A6 SLC26A11 SLC26A2 SLC26A9 SLC27A1 SLC27A2 SLC27A3 SLC29A1 SLC29A2 SLC29A3
SLC2A11 SLC2A14 SLC2A4RG SLC2A8 SLC2A9 SLC30A2 SLC30A3 SLC30A4 SLC30A5 SLC30A6 SLC30A7 SLC30A9 SLC31A1 SLC31A2 SLC33A2 SLC35A3 SLC35A4 SLC35A5 SLC35B2 SLC35C1 SLC35D1 SLC35D2 SLC35E1 SLC35E2B SLC35E3
SLC35F2 SLC35F6 SLC35G3 SLC36A1 SLC36A2 SLC36A3 SLC38A1 SLC38A12 SLC38A9 SLC39A1 SLC39A10 SLC39A13 SLC39A2 SLC39A3 SLC39A4 SLC39A8 SLC39A9 SLC3A2 SLC40A1 SLC41A1 SLC41A2 SLC41A3 SLC43A2 SLC44A2 SLC44A5
SLC45A4 SLC46A2 SLC46A3 SLC49A4 SLC4A10 SLC4A3 SLC4A7 SLC4A9 SLC52A1 SLC52A2 SLC52A3 SLC5A3 SLC5A6 SLC60A2 SLC61A1 SLC66A2 SLC66A3 SLC67A1 SLC67A2 SLC68A1 SLC6A14 SLC6A15 SLC6A16 SLC6A2 SLC6A4
SLC6A6 SLC6A8 SLC7A1 SLC7A11 SLC7A4 SLC7A5 SLC7A6OS SLC7A7 SLC7A8 SLC8A1 SLC8A2 SLC9A1 SLC9A6 SLC9A8 SLC9A9 SLC9B1 SLC9B2 SLC9C1 SLC9C2 SLCO1B1 SLCO2B1 SLCO3A1 SLCO6A1 SLF1 SLF2
SLFN13 SLFN5 SLFNL1 SLIT3 SLK SLMAP SLPI SLTM SLURP1 SLX1A SLX1B SMAD1 SMAD2 SMAD3 SMAD4 SMAD5 SMAD6 SMAD7 SMAP1 SMARCA5 SMARCAD1 SMARCAL1 SMARCC1 SMARCD2 SMARCD3
SMARCE1 SMC1B SMC4 SMC5 SMC6 SMCHD1 SMCP SMG5 SMG6 SMG7 SMG8 SMIM12 SMIM15 SMIM2 SMIM20 SMN1 SMN2 SMNDC1 SMOC2 SMOX SMPD1 SMPD4 SMPDL3A SMTN SMU1
SMUG1 SMURF1 SMYD2 SMYD3 SMYD5 SNAI1 SNAI2 SNAP23 SNAP47 SNAP91 SNCA SNCAIP SNF8 SNIP1 SNN SNRNP200 SNRNP27 SNRNP40 SNRNP48 SNRNP70 SNRPB2 SNRPD1 SNRPE SNRPG SNRPN
SNTA1 SNTB2 SNUPN SNW1 SNX1 SNX10 SNX11 SNX12 SNX13 SNX14 SNX17 SNX18 SNX2 SNX27 SNX29 SNX31 SNX4 SNX5 SNX7 SOAT1 SOCS3 SOCS4 SOCS5 SOD1 SOD2
SOFU1 SOHLH1 SOHLH2 SON SORBS1 SORBS3 SORT1 SOS1 SOS2 SOSTDC1 SOX10 SOX13 SOX15 SOX18 SOX30 SOX4 SOX5 SOX6 SOX9 SP1 SP100 SP140 SP140L SP3 SP4
SP6 SP7 SPA17 SPACA1 SPACA3 SPACA4 SPACA5B SPACA7 SPACA9 SPACDR SPAG1 SPAG11A SPAG11B SPAG16 SPAG17 SPAG5 SPAG6 SPAG7 SPAG8 SPAG9 SPAM1 SPANXA2 SPANXB1 SPANXC SPANXD
SPARC SPARCL1 SPATA16 SPATA17 SPATA18 SPATA19 SPATA2 SPATA20 SPATA21 SPATA22 SPATA24 SPATA31A3 SPATA31A7 SPATA31B1P SPATA31D1 SPATA31E1 SPATA31F1 SPATA31H1 SPATA32 SPATA33 SPATA4 SPATA6 SPATA7 SPATA9 SPATC1
SPATS2 SPATS2L SPCS1 SPCS2 SPDEF SPDL1 SPDYE1 SPDYE2 SPDYE3 SPECC1 SPEF1 SPEF2 SPEG SPEM2 SPG11 SPG7 SPHK1 SPHK2 SPIN1 SPIN2B SPIN4 SPINK2 SPINT1 SPINT2 SPINT3
SPIRE1 SPMAP2 SPMIP4 SPMIP6 SPMIP9 SPO11 SPOCD1 SPOCK1 SPON2 SPOP SPOUT1 SPP1 SPPL2A SPPL2C SPPL3 SPRED2 SPRING1 SPRR1B SPRTN SPRY4 SPRYD4 SPSB2 SPSB3 SPTAN1 SPTLC1
SPTLC3 SPTSSB SPX SPZ1 SQSTM1 SRCAP SRD5A3 SREBF1 SREK1 SREK1IP1 SRGAP1 SRP14 SRP19 SRP54 SRP68 SRPK3 SRPRA SRPX SRPX2 SRRM1 SRRM2 SRRT SRSF1 SRSF10 SRSF11
SRSF12 SRSF2 SRSF3 SRSF5 SRSF6 SRSF7 SRXN1 SS18L1 SSB SSBP1 SSBP2 SSBP3 SSH3 SSMEM1 SSNA1 SSPN SSR1 SSR2 SSR4 SSRP1 SSU72 SSUH2 SSX1 SSX2B SSX2IP
SSX3 ST13 ST3GAL1 ST3GAL3 ST3GAL4 ST3GAL5 ST3GAL6 ST6GAL1 ST6GAL2 ST6GALNAC2 ST6GALNAC3 ST7 ST7L ST8SIA6 STAC2 STAG1 STAG3 STAM2 STAP2 STAR STARD10 STARD13 STARD3 STARD5 STARD7
STARD8 STARD9 STAT1 STAT3 STAT4 STAT5A STAT6 STAU1 STEAP3 STIL STIM1 STIP1 STK10 STK11 STK17A STK17B STK25 STK3 STK31 STK33 STK36 STK38 STK38L STK39 STK40
STKLD1 STMN1 STN1 STOML1 STON1 STOX1 STPG1 STRA13 STRA6 STRADB STRAP STRBP STRIP1 STRN4 STS STT3B STX11 STX16 STX2 STX4 STX5 STX7 STXBP3 STYX SUB1
SUCLA2 SUCLG2 SUCO SUDS3 SUFU SUGP1 SUGP2 SUGT1 SULT1A1 SULT1A3 SULT1A4 SULT2B1 SULT4A1 SUMF1 SUMF2 SUMO1 SUMO2 SUN1 SUN3 SUN5 SUPT16H SUPT20H SUPT3H SUPT4H1 SUPT6H
SUPT7L SUPV3L1 SUSD1 SUSD3 SUSD4 SUSD6 SUV39H2 SUZ12 SV2B SVEP1 SVIP SVOPL SWSAP1 SYAP1 SYCE1 SYCE2 SYCE3 SYCP1 SYCP2 SYCP2L SYCP3 SYDE1 SYNCRIP SYNE1 SYNE2
SYNJ1 SYNJ2 SYNJ2BP SYNM SYPL1 SYPL2 SYT16 SYT8 SYTL1 SYTL2 SYTL4 SYTL5 SZT2 TAAR1 TAB2 TAC1 TAC3 TACC1 TACC2 TACO1 TACR1 TACR3 TACSTD2 TADA2A TADA2B
TADA3 TAF10 TAF11 TAF15 TAF1D TAF1L TAF2 TAF3 TAF5 TAF6 TAF6L TAF7L TAF8 TAF9 TAGLN TAGLN2 TALDO1 TAMALIN TANK TAOK1 TAOK2 TAOK3 TAPBPL TAPT1 TARDBP
TARM1 TARS1 TASOR TASOR2 TASP1 TATDN3 TAX1BP1 TBATA TBC1D10A TBC1D10B TBC1D13 TBC1D14 TBC1D15 TBC1D16 TBC1D17 TBC1D19 TBC1D20 TBC1D22A TBC1D22B TBC1D23 TBC1D26 TBC1D3 TBC1D32 TBC1D3B TBC1D3F
TBC1D3G TBC1D4 TBC1D5 TBC1D7 TBC1D9B TBCA TBCB TBCCD1 TBCD TBCE TBK1 TBL3 TBP TBPL1 TBX1 TBX21 TBX6 TBXA2R TC2N TCAF1 TCEA1 TCEA2 TCEAL1 TCEAL4 TCF12
TCF15 TCF21 TCF7L2 TCP1 TCP10L TCP10L2 TCP10L3 TCP11 TCP11L1 TCTN1 TCTN2 TCTN3 TDO2 TDP1 TDP2 TDRD1 TDRD10 TDRD12 TDRD3 TDRD5 TDRD6 TDRD7 TDRD9 TDRP TEAD2
TEAD4 TECPR1 TECR TEK TEKT1 TEKT2 TEKT3 TEKT4 TEKT5 TEKTL1 TELO2 TEN1 TENM4 TENT4B TEPSIN TERB1 TES TESK2 TESMIN TET1 TET2 TEX10 TEX101 TEX11 TEX12
TEX13A TEX14 TEX15 TEX19 TEX22 TEX261 TEX28 TEX28P1 TEX28P2 TEX35 TEX38 TFAP2C TFB2M TFCP2L1 TFDP2 TFG TFIP11 TFPI2 TFRC TGFB1I1 TGFB3 TGFBR1 TGFBR2 TGFBR3 TGIF1
TGIF2 TGIF2LX TGIF2LY TGM1 TGM2 TGOLN2 THAP11 THAP2 THAP3 THAP6 THAP8 THBS1 THBS2 THEM6 THEMIS2 THOC1 THOC2 THOC3 THOC5 THOC6 THOC7 THOP1 THPO THRA THRB
THSD1 THSD4 THTPA THUMPD3 TIA1 TIAM2 TICAM1 TICRR TIGD4 TIGD5 TIMM13 TIMM17A TIMM17B TIMM23 TIMM8B TIMM9 TIMP1 TIMP2 TIMP3 TINAGL1 TINF2 TIPARP TIPIN TJAP1 TJP1
TJP2 TJP3 TK1 TK2 TKFC TKTL1 TKTL2 TLCD1 TLCD3B TLCD5 TLE1 TLE2 TLE3 TLE4 TLE5 TLK1 TLK2 TLL1 TLL2 TLR3 TLR4 TLR6 TLR7 TLR8 TLR9
TM2D1 TM2D2 TM2D3 TM4SF19 TM7SF2 TM7SF3 TMA16 TMBIM1 TMBIM4 TMBIM6 TMC1 TMC2 TMC5 TMCO1 TMCO5A TMED3 TMED4 TMED5 TMED7 TMEM100 TMEM106A TMEM106B TMEM106C TMEM107 TMEM109
TMEM11 TMEM115 TMEM116 TMEM117 TMEM126A TMEM127 TMEM128 TMEM131L TMEM132A TMEM132B TMEM132C TMEM135 TMEM139 TMEM140 TMEM144 TMEM147 TMEM14B TMEM14C TMEM154 TMEM158 TMEM161B TMEM163 TMEM165 TMEM167A TMEM167B
TMEM168 TMEM170A TMEM174 TMEM176B TMEM177 TMEM178A TMEM179B TMEM18 TMEM182 TMEM184B TMEM184C TMEM185A TMEM186 TMEM192 TMEM196 TMEM198 TMEM200B TMEM203 TMEM205 TMEM208 TMEM209 TMEM217 TMEM220 TMEM231 TMEM234
TMEM237 TMEM239 TMEM245 TMEM25 TMEM254 TMEM256 TMEM258 TMEM26 TMEM260 TMEM266 TMEM31 TMEM33 TMEM38A TMEM39B TMEM40 TMEM41A TMEM42 TMEM43 TMEM44 TMEM45B TMEM51 TMEM54 TMEM59 TMEM63B TMEM63C
TMEM64 TMEM67 TMEM69 TMEM70 TMEM74B TMEM78 TMEM80 TMEM86B TMEM87A TMEM88 TMEM97 TMEM9B TMIGD2 TMLHE TMOD1 TMOD3 TMPPE TMPRSS11B TMPRSS12 TMPRSS13 TMPRSS2 TMPRSS4 TMSB10 TMT1A TMTC1
TMTC3 TMUB1 TMUB2 TNFAIP2 TNFAIP3 TNFAIP8 TNFRSF10A TNFRSF10B TNFRSF11B TNFRSF12A TNFRSF1A TNFRSF21 TNFRSF25 TNFRSF8 TNFSF10 TNFSF12 TNFSF13 TNFSF13B TNFSF15 TNFSF18 TNFSF4 TNIK TNK2 TNKS TNKS2
TNNT2 TNP1 TNPO3 TNRC6B TNS2 TNS4 TOB1 TOB2 TOE1 TOLLIP TOM1 TOM1L2 TOMM20 TOMM22 TOMM40 TOMM5 TOMM70 TOP1MT TOP3A TOPAZ1 TOPBP1 TOPORS TOR1AIP1 TOR2A TOR3A
TP53BP1 TP53BP2 TP53I11 TP53INP2 TP53TG3 TP53TG3B TP53TG3C TP53TG5 TP63 TP73 TPBG TPCN1 TPCN2 TPD52L2 TPGS1 TPGS2 TPK1 TPM1 TPM3 TPM4 TPP1 TPP2 TPRG1 TPRKB TPRN
TPRX1 TPST2 TPT1 TPTE TPTE2 TPX2 TRA2A TRA2B TRADD TRAF2 TRAF3IP2 TRAF5 TRAF6 TRAF7 TRAM2 TRAPPC1 TRAPPC11 TRAPPC12 TRAPPC2 TRAPPC3 TRAPPC6B TRAPPC8 TRAPPC9 TRDMT1 TREML2
TRERF1 TREX1 TRHR TRIAP1 TRIB3 TRIM11 TRIM14 TRIM16 TRIM17 TRIM2 TRIM22 TRIM24 TRIM25 TRIM28 TRIM3 TRIM34 TRIM36 TRIM37 TRIM41 TRIM42 TRIM43 TRIM45 TRIM48 TRIM49 TRIM49C
TRIM51 TRIM52 TRIM56 TRIM58 TRIM6 TRIM60 TRIM61 TRIM62 TRIM69 TRIM9 TRIML1 TRIML2 TRIP6 TRIT1 TRMT1 TRMT10A TRMT10B TRMT13 TRMT1L TRMT2B TRMT44 TRMT6 TRMT61A TRMT61B TRMU
TRPC4AP TRPC6 TRPM7 TRPT1 TRPV1 TRPV6 TRUB1 TRUB2 TSACC TSC1 TSC2 TSC22D1 TSC22D4 TSEN15 TSEN2 TSEN54 TSFM TSG101 TSGA10 TSHZ2 TSHZ3 TSKU TSLIG2 TSLP TSNAX
TSPAN1 TSPAN14 TSPAN17 TSPAN3 TSPAN5 TSPAN6 TSPO TSPY1 TSPYL1 TSPYL2 TSPYL4 TSPYL5 TSPYL6 TSR3 TSSK1B TSSK2 TSSK3 TSSK4 TST TTBK1 TTBK2 TTC1 TTC14 TTC17 TTC21A
TTC21B TTC23L TTC28 TTC3 TTC7A TTC8 TTF1 TTI1 TTI2 TTK TTL TTLL1 TTLL10 TTLL12 TTLL2 TTLL3 TTLL4 TTLL5 TTLL7 TTLL9 TTPAL TTYH2 TUBA3C TUBA3D TUBA3E
TUBB4A TUBB4B TUBB6 TUBD1 TUBE1 TUBG1 TUBG2 TUBGCP3 TUBGCP5 TUFM TUFT1 TULP2 TUSC2 TUT1 TUT7 TVP23C TWF1 TWF2 TWIST1 TWSG1 TXLNA TXLNG TXN TXN2 TXNDC11
TXNDC12 TXNDC16 TXNDC17 TXNDC2 TXNDC9 TXNIP TXNL4B TXNRD1 TXNRD2 TYMP TYMS TYRO3 TYW1 TYW2 TYW3 UAP1 UBA1 UBA2 UBA3 UBA52 UBAC2 UBAP1 UBAP2 UBASH3A UBASH3B
UBB UBC UBE2B UBE2D2 UBE2D3 UBE2D4 UBE2H UBE2I UBE2J2 UBE2K UBE2L3 UBE2M UBE2N UBE2Q1 UBE2Q2 UBE2R2 UBE2V2 UBE2W UBE3A UBE3C UBE3D UBE4B UBL3 UBL4B UBL5
UBN1 UBN2 UBOX5 UBP1 UBQLN2 UBR1 UBR2 UBR3 UBR4 UBR5 UBR7 UBTD2 UBTF UBXN1 UBXN11 UBXN2A UBXN6 UBXN7 UCHL5 UCK1 UCKL1 UCN UCN2 UCP2 UEVLD
UFL1 UFM1 UFSP1 UFSP2 UGCG UGDH UGGT2 UGP2 UGT2B15 UGT3A1 UGT8 UHMK1 UHRF2 UIMC1 ULBP1 ULBP3 ULK2 ULK3 ULK4 UMODL1 UNC119 UNC119B UNC45A UNC50 UNC5B
UNC80 UNC93A UNC93B1 UNG UNK UNKL UPF1 UPF2 UPK1B UPK3B UPP1 UQCC3 UQCC4 UQCRC1 UQCRC2 UQCRH URB1 URGCP URI1 URM1 USB1 USE1 USF1 USF3 USO1
USP1 USP10 USP12 USP13 USP14 USP15 USP16 USP18 USP19 USP2 USP20 USP21 USP22 USP24 USP25 USP26 USP30 USP31 USP32 USP34 USP36 USP37 USP38 USP39 USP4
USP40 USP42 USP43 USP44 USP46 USP47 USP48 USP51 USP54 USP6NL USP7 USP8 USP9X USP9Y USPL1 UTP14A UTP15 UTP25 UTP4 UXS1 UXT VAMP1 VAMP2 VAMP7 VARS1
VARS2 VASH2 VASN VAT1 VAX2 VCAM1 VCAN VCL VCP VCPIP1 VCPKMT VDAC2 VDR VEGFA VEZT VGF VGLL1 VGLL4 VIM VIRMA VIT VMAC VMP1 VPREB3 VPS13A
VPS16 VPS18 VPS26B VPS29 VPS33B VPS35 VPS35L VPS39 VPS41 VPS4B VPS50 VPS51 VPS53 VPS54 VPS8 VRK2 VRK3 VRTN VSIG1 VSIG10 VSIG4 VSNL1 VTN VWA1 VWA2
VWA5A VWA5B1 VWF WAC WASF1 WASF2 WASH6P WASHC3 WASHC4 WBP11 WBP2 WBP2NL WBP4 WDFY2 WDFY3 WDHD1 WDR1 WDR11 WDR13 WDR24 WDR26 WDR33 WDR35 WDR4 WDR41
WDR44 WDR45 WDR45B WDR47 WDR48 WDR5 WDR55 WDR59 WDR6 WDR62 WDR70 WDR73 WDR74 WDR75 WDR93 WDSUB1 WEE1 WFDC1 WFDC11 WHRN WIPF2 WIPI1 WIPI2 WLS WNT1
WNT10A WNT10B WNT16 WNT2 WNT3A WNT4 WNT5A WNT6 WNT7A WNT7B WSB2 WSCD2 WT1 WTAP WWC1 WWC3 WWOX WWP1 WWP2 WWTR1 XAF1 XBP1 XCL1 XCL2 XIAP
XIRP2 XK XKR3 XKR9 XKRX XPA XPC XPNPEP3 XPO1 XPO5 XPO6 XPO7 XPOT XPR1 XRCC2 XRCC3 XRCC5 XRCC6 XRN1 XRN2 XRRA1 XXYLT1 XYLB YAP1 YBX3
YEATS2 YIF1A YIF1B YIPF5 YME1L1 YOD1 YPEL1 YQ013_HUMAN YRDC YTHDF1 YTHDF2 YWHAE YWHAQ YWHAZ YY1AP1 ZBBX ZBED1 ZBED2 ZBED5 ZBTB1 ZBTB10 ZBTB14 ZBTB17 ZBTB18 ZBTB20
ZBTB21 ZBTB26 ZBTB32 ZBTB33 ZBTB35 ZBTB37 ZBTB39 ZBTB4 ZBTB41 ZBTB44 ZBTB45 ZBTB47 ZBTB48 ZBTB49 ZBTB6 ZBTB7B ZBTB8A ZBTB8B ZC2HC1C ZC3H11A ZC3H13 ZC3H14 ZC3H15 ZC3H18 ZC3H4
ZC3H7A ZC3HAV1 ZC3HC1 ZCCHC13 ZCCHC14 ZCCHC17 ZCCHC4 ZCCHC7 ZCCHC8 ZCWPW1 ZDBF2 ZDHHC1 ZDHHC12 ZDHHC13 ZDHHC16 ZDHHC17 ZDHHC18 ZDHHC19 ZDHHC20 ZDHHC21 ZDHHC23 ZDHHC24 ZDHHC3 ZDHHC4 ZDHHC5
ZER1 ZFAND2B ZFAND4 ZFAND6 ZFAT ZFP1 ZFP28 ZFP36 ZFP36L1 ZFP41 ZFP42 ZFP69 ZFP90 ZFP91 ZFR ZFX ZFY ZFYVE1 ZFYVE16 ZFYVE19 ZFYVE26 ZFYVE27 ZFYVE28 ZFYVE9 ZGPAT
ZGRF1 ZHX3 ZKSCAN2 ZKSCAN3 ZKSCAN8 ZMAT2 ZMIZ2 ZMPSTE24 ZMYM2 ZMYM4 ZMYM6 ZMYND10 ZMYND12 ZMYND15 ZMYND8 ZNF10 ZNF100 ZNF106 ZNF107 ZNF114 ZNF117 ZNF12 ZNF133 ZNF134 ZNF135
ZNF14 ZNF140 ZNF146 ZNF16 ZNF160 ZNF165 ZNF169 ZNF174 ZNF175 ZNF177 ZNF181 ZNF182 ZNF184 ZNF19 ZNF202 ZNF205 ZNF211 ZNF213 ZNF219 ZNF22 ZNF221 ZNF223 ZNF224 ZNF225 ZNF227
ZNF230 ZNF233 ZNF235 ZNF24 ZNF25 ZNF251 ZNF254 ZNF256 ZNF257 ZNF26 ZNF264 ZNF266 ZNF267 ZNF273 ZNF275 ZNF28 ZNF280B ZNF280C ZNF280D ZNF281 ZNF282 ZNF284 ZNF292 ZNF3 ZNF30
ZNF300 ZNF302 ZNF318 ZNF322 ZNF324B ZNF326 ZNF329 ZNF331 ZNF333 ZNF334 ZNF343 ZNF345 ZNF346 ZNF347 ZNF35 ZNF350 ZNF354C ZNF358 ZNF365 ZNF383 ZNF384 ZNF385A ZNF385B ZNF394 ZNF395
ZNF397 ZNF398 ZNF408 ZNF41 ZNF415 ZNF416 ZNF419 ZNF420 ZNF428 ZNF43 ZNF430 ZNF431 ZNF432 ZNF433 ZNF436 ZNF439 ZNF44 ZNF440 ZNF443 ZNF444 ZNF449 ZNF451 ZNF454 ZNF461 ZNF462
ZNF467 ZNF473 ZNF474 ZNF479 ZNF48 ZNF480 ZNF485 ZNF487 ZNF490 ZNF493 ZNF500 ZNF501 ZNF502 ZNF503 ZNF507 ZNF510 ZNF511 ZNF512 ZNF512B ZNF513 ZNF518B ZNF524 ZNF529 ZNF530 ZNF532
ZNF541 ZNF543 ZNF544 ZNF546 ZNF547 ZNF548 ZNF549 ZNF550 ZNF551 ZNF555 ZNF559 ZNF564 ZNF565 ZNF568 ZNF569 ZNF57 ZNF571 ZNF573 ZNF574 ZNF575 ZNF581 ZNF585A ZNF585B ZNF586 ZNF595
ZNF596 ZNF599 ZNF600 ZNF605 ZNF606 ZNF607 ZNF608 ZNF610 ZNF611 ZNF613 ZNF614 ZNF615 ZNF618 ZNF622 ZNF625 ZNF626 ZNF627 ZNF629 ZNF638 ZNF639 ZNF646 ZNF652 ZNF653 ZNF654 ZNF655
ZNF658 ZNF660 ZNF662 ZNF667 ZNF668 ZNF672 ZNF676 ZNF677 ZNF678 ZNF679 ZNF680 ZNF682 ZNF683 ZNF687 ZNF688 ZNF691 ZNF692 ZNF696 ZNF7 ZNF700 ZNF701 ZNF703 ZNF704 ZNF705A ZNF705B
ZNF706 ZNF707 ZNF709 ZNF71 ZNF711 ZNF714 ZNF724 ZNF726 ZNF730 ZNF732 ZNF736 ZNF738 ZNF740 ZNF746 ZNF747 ZNF76 ZNF764 ZNF765 ZNF768 ZNF77 ZNF770 ZNF772 ZNF775 ZNF782 ZNF783
ZNF785 ZNF788P ZNF799 ZNF8 ZNF816 ZNF821 ZNF823 ZNF829 ZNF83 ZNF839 ZNF84 ZNF841 ZNF843 ZNF846 ZNF85 ZNF875 ZNF91 ZNF92 ZNF93 ZNFX1 ZNG1E ZNHIT3 ZNHIT6 ZNRD2 ZNRF1
ZNRF2 ZNRF4 ZP2 ZP3 ZP4 ZPBP ZPBP2 ZPLD1 ZRANB1 ZRANB2 ZRANB3 ZSCAN16 ZSCAN2 ZSCAN21 ZSCAN22 ZSCAN23 ZSCAN29 ZSCAN31 ZSCAN32 ZSCAN4 ZSCAN5A ZSWIM2 ZSWIM3 ZSWIM8 ZUP1
ZWILCH ZXDA ZXDC ZYG11B ZYX ZZZ3

Term: female reproductive system
The internal and external reproductive organs in the female.
Identifier: BTO:0000083
Parent terms: is a reproductive system
Child terms with annotated genes: female reproductive gland (4617); internal female genital organ (5055); external female genital organ (2)
